Compound: Candesartan cilexetil
Species: Homo sapiens
Database: DSigDB
Evidence: PubChem bioassay activity

Targets (8):
- TDP1 (tyrosyl-DNA phosphodiesterase 1): Potency 23.1093 uM
- AR (androgen receptor): Potency 19.4835 uM; Potency 43.241 uM
- VDR (vitamin D receptor): Potency 44.6684 uM
- PPARG (peroxisome proliferator activated receptor gamma)
- CYP3A4 (cytochrome P450 family 3 subfamily A member 4): Potency 12.5893 uM
- USP1 (ubiquitin specific peptidase 1): Potency 22.3872 uM
- CYP19A1 (cytochrome P450 family 19 subfamily A member 1): Potency 48.5172 uM
- KAT2A (lysine acetyltransferase 2A): Potency 19.9526 uM
